pyrroline-5-carboxylate reductase complex
Bos taurus, Gene Ontology annotations

A protein complex which is capable of pyrroline-5-carboxylate reductase activity.

Identifier: GO:1902792
Parent terms: is a oxidoreductase complex
Aspect: cellular component
Evidence codes: IEA electronic annotation

Genes annotated directly (1):
- PYCR1 (pyrroline-5-carboxylate reductase 1): part of, IEA
